Transcription factor: ZNF71 (zinc finger protein 71)
Species: Homo sapiens
Database: ChEA3 tissue library, other lower GI
Content: genes co-expressed with the factor in samples of this tissue

Co-expressed genes (299):
ZKSCAN2, GPR137B, PIP4P2, ZNF629, CYP2U1, UST, PRKRA, PTPN21, LHX4, SALL2, KLHL20, TANC2, RAB40A, EHBP1, SRGAP2, ERMAP, FOXJ2, TTC28, CHSY3, PCDHB3, FBXW8, WASHC5, TTBK2, ZFP90, CLSTN2,
ZNF699, CEP170, TSC22D2, MIPEP, PARP16, FAM220A, AC093616.4, ZCCHC7, TPM3P9, NOL10, DIP2C, NARS2, L3MBTL3, LL22NC03-80A10.6, BACE1, TBCE, APBB2, ITPRIPL2, RP11-266K4.1, SHC3, ZNF275, NANP, ANKRD40, YLPM1, STAM,
ZNF805, ZRANB1, LRCH2, L3HYPDH, DUXAP9, ATF7, NUTM2D, RUNX2, IFT70A, MYO5A, FBXW11, MTND1P11, HSPA12A, BEND3, ZNF883, STX6, ARSI, KIAA1549L, C1QTNF7, HMGB3P14, NBEA, TAOK1, ATP10D, C3orf38, RIC1,
STARD13, CPEB1, CECR7, NBPF3, PEX12, GRIA1, AKT3, KLRA1P, NUTM2B, CDC42EP3, TNFRSF10D, OBI1, CCSAP, RP5-1021I20.4, ZNF229, GOLM2, APBA1, JADE3, SH3BP5, PABPC1P4, DDIT4L, CCDC85A, BMS1P22, KLF11, RP11-815J4.6,
SMURF2, XYLT1, ALG1L2, RP11-335G20.7, ZFP92, TEAD1, ABC14-864958H18.2, MCMDC2, HDX, AMMECR1L, SEMA5A, RXYLT1, SCN8A, TUBGCP3, HOXA4, AMZ1, HIVEP2, ZNF286A, DZIP1, CDK2AP1, BP-21264C1.1, ZNF462, SSPN, ZNF322, ANKRD20A19P,
ZNF256, GUSBP1, PRRX1, LARP6, ZSCAN20, SMAD1, ASXL2, ARHGAP6, USP31, YPEL4, SNX18P3, DDR2, ZNF614, MRPS31P4, KLF7, ELMO2, EIF2AK3, SNCAIP, FRMD6, MYO1H, FOXC1, BAG3, GPATCH2L, MTERF1, UVRAG,
CSNK2A1, RPL3L, CTA-253N17.1, SLC16A2, NAV1, HNRNPA1P35, GRIN2A, PCDHGB4, CTD-2331H12.8, AC240274.1, NPM1P26, XX-CR54.1, STPG2, WRN, KLHL5, C1QTNF9, ZCCHC24, HNRNPA1P49, LRRC8C, CASTOR2, ALG10, ZNF304, DSEL, PTGR3, CNTN4,
ANKRD18EP, SAMD4A, PRR16, EMC1, ARL2BP, FAM131B, AC011043.2, AC011841.1, CC2D2B, USP46, MOSMO, MFSD11, FGF14, SPIRE1, GPR176, FAS, ADO, MTHFD1L, BEND3P1, SETMAR, GNRHR, PFN1P2, AL078584.1, ARHGAP42, CTD-2083E4.5,
ZHX3, CTTNBP2NL, IRS1, SHROOM2, TNFAIP1, LRIF1, MID2, MRPS31P5, CDC42BPA, SLC2A10, CIBAR1, RP11-89K11.1, GATAD2B, WASF1, PTEN, ZFPM2, PXK, UNC119B, RAB11FIP2, FPGT-TNNI3K, GRPEL2, GLI3, PRICKLE1, CLCN6, FAM171B,
ZFYVE9, OR2C3, NR2F2, EML1, FGF7, CTC-459F4.6, PABPC5, ATP2B4, DUXAP8, HOXA7, RANBP9, ZNF140, CYP2G1P, AF131215.1, IDS, DOCK1, SEC22B, DONSON, ASNS, UPK1A, LRRC37BP1, SMIM10L2B, WDR89, SMG1P6, BICC1,
PRICKLE2, DUSP7, ADARB1, STXBP4, TMC3, PDZRN3, KRTAP5-11, NUTM2G, ASS1P1, RP4-631H13.6, FMN2, ITFG1, DRAM1, ZNF512, BDNF, RFX7, PCDHGB6, JAKMIP3, LMLN, RNF38, GLIS2, TNFRSF21, ANGPT1, FGF2, KPNA6,
R3HDM2, TICAM2, TWSG1, PCDHB2, CTD-2575K13.6, RPL23AP17, LINC01347, LARGE1, IGSF5, NIN, PLEKHA2, HAPSTR1, ZNF416, ZKSCAN8, DGKG, FOXD1, ZNF398, WWTR1, PLGLB1, AMER1, SNAI2, TCAF1P1, LRRC37A6P, PLA2R1
